Disease: Head and Neck Carcinoma
Species: Homo sapiens
Database: DisGeNET, all sources
UMLS: C3887461
Class: Neoplastic Process

Score 0.3 or more (10):
EGFR, PIK3CA, PIK3CB, TP53, ERBB2, ERBB3, CDC73, CYLD, FGFR1, FGFR2

Score 0.1 to 0.3 (21):
ALDH2, CCND1, BCL2, CD44, CDKN2A, CYP1A1, ERCC2, GSTM1, GSTP1, GSTT1, IL6, PIK3CD, PIK3CG, PTGS2, STAT3, VEGFA, XRCC1, SMUG1, HPGDS, CD274, H3P10

Score below 0.1, mostly text-mined (755):
AKT1, CYP2E1, IL2, ERCC1, ADH1B, CTNNB1, MMP2, MMP9, NFE2L2, OGG1, TNF, NAT2, EGF, GABPA, HIF1A, MCL1, MTHFR, RAD51, SLCO6A1, GSTK1, ADH1C, CDKN1A, CTLA4, CYP2D6, IGF1,
MDM2, ABCB1, PTEN, CXCL12, XRCC3, HPSE, MUL1, HAVCR2, MIR146A, ALB, FASLG, BMI1, CALCR, CALR, CASP8, CYP1B1, EIF4E, EPHX1, HRAS, HSPA5, MMP8, MT-CO2, NBN, SERPINE1, PDCD1,
MAPK1, MAPK8, SLC6A8, SOX2, TLR4, WEE1, CXCR4, POSTN, SLC12A9, MTCO2P12, NAT1, ALDH1A1, APEX1, XIAP, ATM, BRCA2, CA9, CASP3, RUNX3, CDKN1B, DNMT3B, ELK3, EPHB1, EZH2, FCGR3A,
FHIT, GALR1, GSTM2, HLA-A, IL4R, IL10, ING1, SMAD4, MET, MMP1, MMP3, NOTCH1, SERPINB2, SLC2A1, SLC6A2, SPP1, STAT1, ADAM17, TGFA, TGFB1, TNFSF10, AKR1A1, BBC3, GAL, ING3,
UGT1A7, ANO1, ZNF331, NLRP2, RITA1, DNAJB7, MIR21, LOC107987479, ACVRL1, AGRP, ANXA1, BIRC3, ASAH1, AVP, CDH1, CDH11, CDK2, CHEK1, CRK, MAPK14, CSF2, CYP2A13, CYP2B6, DDIT3, NQO1,
DNMT1, DPYD, DSG1, E2F1, EIF4EBP1, ELAVL2, ERCC3, FANCD2, FAT1, FCGR2A, FGFR4, FOXO3, MTOR, GCLC, GZMB, HGF, HK2, HP, HSPA4, HSP90AA1, IGF2, IL1B, IL2RA, IL4, CXCL8,
IL13, IL13RA2, IL18, ISG20, ITGB1, CD82, KISS1, KRAS, KRT19, TACSTD2, MAGEA1, MGMT, MLH1, MSH2, MUTYH, NPC1, NT5E, PRKN, PKM, POU5F1, MAPK6, RARB, ROS1, S100A4, MAPK12,
SELP, SKP2, SLPI, SOAT1, SOD2, SOX11, SPARC, SRC, STAT5A, STAT5B, STK11, TRBV20OR9-2, TIMP3, TLR3, TXN, TYMS, UGCG, XPC, ZFP36, DEK, AIMP2, LY6D, TP63, TNFRSF10B, GALR2,
ARTN, PIWIL1, GRAP2, ABCG2, GDF15, SEMA4D, AHSA1, LILRB1, TBC1D9, SEC14L2, SH3BP4, RNF19A, POLDIP2, ING4, LINC00328, TRPM7, PPP1R2C, MAGED4B, CBLL2, LINC01194, MIRLET7D, MIR196A1, MIR205, MIR363, POU5F1P3,
POU5F1P4, MAGED4, COMMD3-BMI1, ACHE, ACR, ACTB, ADH7, PARP1, AGER, JAG1, AGT, ALCAM, ALOX5, ALOX15B, ANXA2, BIRC2, BIRC5, APRT, KLK3, AR, AREG, ARF6, ATP7B, AXL, BAX,
BCL2L1, BDNF, BRCA1, BRAF, BSG, BST2, PTTG1IP, DDR1, CASP9, RUNX2, CD247, CD34, ENTPD1, CD40, CD151, CDKN3, CECR, CHRNA3, CHRNA5, CHUK, CISH, CKMT1B, CCR5, CCR7, PLK3,
CNP, COL1A2, COL11A2, COX8A, CPOX, ATF2, CREBBP, CRP, CSF3, CSF3R, CSNK2A1, CCN2, CTSB, CYBB, CYP2C19, CYP2C9, CYP2D7, DAPK1, DHFR, DNASE1L1, DOK1, DSG3, DSPP, ECE1, TYMP,
EDNRB, EGR1, EPHA2, EIF4G1, CTTN, ENO1, EPHA3, EPHB2, EPO, EPS8, ERCC5, ERCC6, EXTL3, F2RL1, PTK2B, FCGR1A, FCGR1BP, FGF3, FOS, FOSB, GALC, GALNS, GDNF, GGT1, GLB1,
GNG7, GPR4, GPX1, GPX3, GPX4, GRN, CXCL1, GSK3B, GSTA2, GSTM3, MSH6, GUSB, HLA-C, HLA-DRB4, HOXD10, HOXD11, PRMT1, HSPB1, HSPB2, HSPD1, TNC, IFI27, IFNA2, IFNG, IGF1R,
IGF2R, IGFBP5, IGFBP7, IKBKB, TNFRSF9, IL17A, INSR, INSRR, IRAK1, ITGA6, IRS1, ITGA3, EIF6, JUN, JUNB, JUND, KCNA5, KCNH1, KDR, KIF2A, KLK2, KNG1, KIF22, KRT17, LAMC2,
LCK, LCN2, LDHA, LGALS1, LOX, LTB, LTBP3, LTBR, EPCAM, MAL, MCM7, MDM4, MAP3K5, MFAP1, MGST1, MIF, KMT2A, MMP7, MMP10, MMP14, MMP17, MRC1, MRE11, MT-ND4, MYC,
MYD88, MYH9, MYL2, CEACAM6, NEDD8, NEFL, NFATC1, NHS, NOS2, NTRK2, P2RX1, P2RX3, P2RX4, P2RX5, P2RX7, P2RY1, P2RY2, PAEP, PAK2, REG3A, PAWR, PAX5, PCNA, PDGFB, PDK2,
PECAM1, PER1, PFN2, ABCB4, PHEX, SERPINA1, PIM1, PIK3R1, PIK3R2, PKD2, PLAG1, PLAU, PLAUR, POMC, PON1, POU2F1, PPP1R1A, PPP1R3C, PKN2, PROS1, PSMA1, PSMD9, PTGER4, PTGIS, PTHLH,
PTK2, PTPN11, PTPN13, PTPRC, PTX3, RAC1, RAD17, RAD51C, MOK, RAD52, RARS1, RASA2, RB1, RBL1, RBP4, OPN1LW, REL, RELB, RFC1, ROBO1, RORA, RPE65, RPS9, RPS27A, RRM1,
RYR2, S100A2, S100A7, TSPAN31, SCD, CCL2, SDC1, SHMT1, SLC2A3, SLC5A5, SLC6A4, SLC10A1, SMARCA2, HLTF, SMN1, SMN2, SMO, SOX9, SPRR1A, ST13, STIM1, AURKA, SULT1A1, TCF12, TCF21,
TERC, TERF2, TERT, TFPI, TFRC, TGFBR1, TGFBR2, TGM3, TIMP2, SEC62, TNFAIP2, TNFRSF1A, TP73, TPI1, HSP90B1, TRPC4, TTR, TWIST1, TNFRSF4, UBC, UGT2B17, NR1H2, UROD, UVRAG, VDR,
VHL, WT1, XPO1, XRCC2, XRCC5, ARHGEF5, ADAM12, HMGA2, CDK2AP1, SLC7A5, ESS2, USP9X, AXIN2, BAP1, NCOA1, PDE5A, NOL4, ADAM23, FADD, TNFRSF10D, TNFRSF10A, IQGAP1, ALKBH1, ARHGEF7, SPHK1,
TAX1BP1, TIMELESS, BCL10, FOXH1, HSPB3, SELENBP1, F2RL3, SOCS3, P2RX6, CBFA2T2, EXO1, MAP3K13, DCLK1, AURKB, PDLIM7, MAPKAPK2, TRIP13, PPIG, LONP1, COX5A, RECQL5, TBPL1, NPEPPS, PTGES, CXCL14,
CLOCK, HDAC9, HDAC4, RASSF2, KEAP1, MELK, ZEB2, SETDB1, RHOBTB1, NUAK1, IQSEC1, SLC23A2, RBX1, SCO2, BCL2L11, RAD50, G3BP1, STUB1, NOD1, MYL9, YAP1, PRMT5, MYBBP1A, CIB1, ZNRD2,
ARID3B, PDPN, IGF2BP2, CTCF, DCTN6, KDM5B, SDCCAG8, MTMR11, CKAP4, COPS5, ESM1, PTPRT, RASSF1, WIF1, P2RX2, MLC1, PPP1R13B, DICER1, SF3B1, PRAME, FJX1, PART1, LRIG1, MYOF, HAVCR1,
ZBTB32, LAT, FOXP1, SESN1, PDCD4, GOLIM4, TMEM97, CDH19, SNX8, HOOK2, PSAT1, OBP2A, RRM2B, ASAP1, TAS2R13, TMED7, NDUFA13, ANGPTL4, TUBE1, PHF20, PAIP2, TLR8, DCDC2, TDP2, GHRL,
WWOX, LUC7L3, NANS, TAS2R5, KRT20, CPVL, UGT1A6, UGT1A1, PPP1R12C, TET2, NSD3, WRAP53, SHQ1, ZNF654, PAG1, ZNF395, DEFB103B, C1GALT1, ACKR3, PCBP4, RAB25, MTA3, CIP2A, ANKRD36B, KMT2C,
HPSE2, RHBDF1, CSMD1, PPP1R3B, LIN28A, PALB2, ZNF703, ARMC9, COASY, COL18A1, ARHGAP24, SESN2, MYCBPAP, TCHP, ING5, PRXL2A, CNFN, HOPX, TRIM63, MTDH, UBE2Q2, NLRP3, CYGB, CSMD2, CYP2R1,
SLC43A2, PCP2, REG3G, PIWIL4, TMC8, TET3, OR10A4, PWAR4, TICAM2, LIN28B, VHLL, CIMT, MIRLET7I, MIR10B, MIR125A, MIR125B1, MIR134, MIR139, MIR145, MIR149, MIR15B, MIR181A2, MIR196A2, MIR203A, MIR210,
MIR23A, MIR27A, MIR296, MIR29B1, MIR29B2, MIR31, DEFB103A, MIR335, CISD2, MIR375, CKMT1A, MIR31HG, MIR489, MIR499A, GGTLC5P, MIR608, GGTLC3, GGT2P, GGTLC4P, HOTAIR, MIR885, CD24, TMED7-TICAM2, MIR3188, MICA,
P2RX5-TAX1BP3, PCAT1, GHET1, LOC110806263, H3P23
